Relations of Homo sapiens PLBD1 in MSigDB transcription factor motif sets, through Pathway Commons

PLBD1 has its expression controlled by CEBPG; HSF1; MYC.